Organism: Homo sapiens
Source: Enrichr library ARCHS4 Kinases Coexp
Set type: genes whose expression correlates most with the named gene across public RNA-seq samples
Resource: http://amp.pharm.mssm.edu/archs4

Genes (299):
SLC25A4 ACAT1 HHATL UNC45B TCEA3 PFKM MYOZ1 RHOBTB1 HSPB7 ENO3 RYR1 KIF1B CACNG1 ADPRHL1 TRDN SYNPO SVIL CASQ1 MYH7B HSPB8 CKMT2 RPL3L MYBPC2 ACTN3 IDI2
PDLIM3 NMRK2 CLCN1 FYCO1 ANO5 AOPEP MYL2 FITM1 LRRC20 ABLIM2 TNNT3 RP11-766F14.2 TNNC2 FILIP1L VGLL2 KCNJ12 RPL7P3 PDE4DIP TBX15 MLIP AC013461.1 KCNJ11 ASB14 KLHL31 ANKRD23
DES NIPSNAP2 PPP1R1A SYPL2 SGCA XIRP1 PHKG1 ASB15 PKIA FXYD1 MYOZ2 MYO18A PLCD4 DUSP13B ASB10 PRKAG3 ZNF106 KLHL24 CFL2 MYOM2 KIF13A RETREG1 AGL MYH2 AKAP6
PHKA1 LDB3 KLHL34 CALML6 TEAD1 SMCO1 KY PPDPFL NT5C1A NNT TNNT1 FNDC5 FHIP1A GAMT TRIM54 SLC20A2 MAP4 COL4A3 GYS1 MYOT SORBS1 CACNB1 ASB5 CA3 MYLK4
AMOTL1 PROB1 NOS1 ATP1A2 COX6A2 ATP1B4 RBM20 STBD1 ALPK3 PACSIN3 SYNPO2L SLN AC096949.1 PTP4A3 TACC2 GPD1L SMTNL1 FBP2 LMOD2 NDUFS1 ASB12 FBXO40 PPP1R3C PLN NEXN
PPARGC1A ABCA5 MYH1 DDIT4L CH17-472G23.4 MYOM3 CLTCL1 TMEM52 PLPP7 COX7A1 EYA4 PYGM MYOM1 KLHL40 S100A1 LMOD3 PDE4D PEBP4 OBSCN ART3 SCN4A TRIM7 CORO6 UCP3 FABP3
SYNPO2 DHRS7C EGF TXLNB MYOZ3 YBX3 MYL1 CAV3 TTN KLHL41 MUSTN1 DUSP3 USP54 TMEM38A HJV POPDC3 TPM2 FXR1 ATP2A2 DMD XPO4 KLHL38 FHL3 PPP1R3B KBTBD13
KCNS3 PDLIM5 MYO18B UBR3 DUSP29 NPY6RP CASQ2 DENND2C ATP2A1 SSPN MYADML2 HRC ALPK2 DUSP26 AGBL1 KIF1C CAND2 APOBEC2 LRRC39 UNC13B AMPD1 FEM1A POPDC2 LMCD1 COQ10A
SH3BGR YIPF7 STYXL2 MYLK2 SRL SEMA6C SAMD4A MYPN USP13 NRAP JPH1 SLC36A2 NEB CSRP3 PYGO1 KLHL30 SLC25A12 FSD2 NPHP1 SNTA1 SMYD1 PPP1R3A PERM1 TRIM72 CACNA2D1
MYBPC1 FILIP1 LBX1 CLIC5 CHRNA10 RNF115 FHL1 CKM KBTBD12 POPDC1 PGAM2 JPH2 ACTN2 MYF6 SGCG COQ8A PRKG1 ASB11 PGM1 SPTB STAC3 ACTA1 LRRC2 LRRC30 BTBD1
MYL11 TCAP XIRP2 PRSS42P MYL3 PFKFB1 ABRA ITGB1BP2 MACROD1 MYH7 TMOD4 BIN1 FBXO32 CASTOR2 ASB2 MB ADSS1 FLNC TNNC1 WI2-1896O14.1 C10orf71 TRIM63 CTNNA3 RP11-451G4.2 CIPC
ART1 RBM24 SYNM LRRC14B CAP2 CACNA1S ZYG11B ANKRD2 MSS51 ANKRD39 SGCD PHTF2 TNNI1 SMPX PPP2R3A TNNI2 F8 CAPN3 SMTNL2 DCAF6 IP6K3 SPEG AMOT SHISA4

Gene list: PRKAA2 human kinase ARCHS4 coexpression
